Regulator: mmu-miR-708-5p
Species: Mus musculus
Database: RegNetwork

Targets (285):
4930523C07Rik, 4930550C14Rik, 4933409K07Rik, Aak1, Accs, Adgrl3, AI837181, Amigo1, Amph, Ank1, Ar, Arf3, Arih1, Armcx6, Asb11, Atad5, Atg101, Atg9a, B3galt5, B4galt3, Bambi, Bcam, Bcas2, Bex3, Bivm,
Bloc1s4, Bltp3b, Bod1l, Bpifc, Braf, Btk, Bysl, Cab39, Calb2, Capn6, Ccdc71l, Ccp110, Cd320, Cdc42se1, Cep128, Cfdp1, Chchd3, Chl1, Chtf8, Ckap5, Cldn34b3, Clmb, Cntfr, Cntn4, Cntn6,
Cntnap1, Cog8, Copz2, Cpd, Crh, Crtam, Crtc3, Cry1, Cryl1, Csf1, Csnk1g1, Cul2, Cyp46a1, Cyth2, Dagla, Dcc, Defb43, Derl2, Dkk3, Dnajc5b, Dnmt3a, Dtx2, E2f6, Efnb3, Eif1b,
Eif5a2, Eif6, Emc4, En2, Epha8, Ephb1, Esyt1, Etf1, Ext1, Faah, Fam110b, Fam169a, Fam53a, Fcrl2, Fga, Fhod3, Foxj3, Garre1, Gip, Gm1322, Golga1, Gpm6a, Gpr88, Grb7, Gria4,
Grik4, Gsk3b, Hbs1l, Hint1, Hmgb2, Hoxa1, Hoxb3, Hrh3, Hspa2, Hspa4l, Htra2, Idnk, Ihh, Il10, Il11ra1, Il11ra2, Il15ra, Insc, Iqsec2, Isoc1, Kat6a, Kat6b, Katnb1, Kcnc1, Kcnmb4,
Kdm5c, Klc4, Klf3, Krt14, Krt17, Krt27, Krt4, Krt75, Lbh, Lcn4, Ldb1, Ldhb, Lef1, Lgals4, Lif, Lim2, Lmbr1, Lrrc38, Lrrc73, Ltbp2, Luzp1, Lypd5, Maff, Man1a2, Man2a1,
Map3k13, Map3k3, Mat2a, Matcap1, Matcap2, Max, Mbtps2, Med12l, Med6, Morf4l2, Mtmr3, Ndel1, Ndrg2, Nf1, Nfatc3, Nnat, Nob1, Nras, Nsd3, Ntaq1, Otub1, Pafah1b2, Pcbp2, Pcnx1, Pde3b,
Pdik1l, Pdzd4, Pfkm, Pigh, Pigv, Plaat5, Plekhg5, Plppr5, Pold4, Poldip2, Popdc1, Ppp1r8, Ppt2, Prcc, Preb, Prkcq, Prkra, Prr13, Psmf1, Ptpru, Pvt1, Qki, Rab8b, Rap1b, Rbm42,
Rc3h2, Rce1, Rcvrn, Rela, Rexo2, Rfxank, Rgs7, Rho, Rpgrip1l, Rprm, Rps6ka6, Rtkn, Rtl3, Rtl8c, Scn11a, Scn8a, Sdc1, Seh1l, Selenbp2, Selenow, Serpinf2, Set, Setdb1, Sh2d3c, Slamf8,
Slc17a1, Slc38a1, Slc39a14, Slc44a5, Slfn5, Smarcc2, Smc3, Snrk, Snrpb, Snx15, Snx27, Sp1, Sp110, Spsb3, Srsf1, Ssb, Ssrp1, St7, St7l, Stk24, Stk38, Synpo, Taf6, Tbpl1, Tesk1,
Tln2, Tmem158, Tmem167b, Tmem178b, Tmem19, Tmem260, Tmem50a, Tmem86a, Tnfsf12, Tns3, Trit1, Trps1, Trub1, Ttc14, Ttc17, Txnl1, Tyro3, Unc5a, Upk1a, Usp9x, Ust, Vps13c, Vps37a, Vrk3, Wbp4,
Wdr95, Wfdc6b, Wipf2, Wnk3, Yes1, Ypel3, Zc3h11a, Zfp512, Zkscan8, Zmym3
